ML086 Analog
Homo sapiens, Probes & Drugs

Targets (6):
- APOBEC3G (apolipoprotein B mRNA editing enzyme catalytic subunit 3G): biochemical pActivity 4.97
- MIF (macrophage migration inhibitory factor): biochemical pActivity 5.19
- MPI (mannose phosphate isomerase): biochemical pActivity 6.0
- NPC1 (NPC intracellular cholesterol transporter 1): biochemical pActivity 5.25
- PMM2 (phosphomannomutase 2): biochemical pActivity 5.04
- RAB9A (RAB9A, member RAS oncogene family): biochemical pActivity 5.45
